Organism: Mus musculus
Source: miEAA, MNDR mature

microRNAs (4):
mmu-miR-125a-5p, mmu-miR-410-3p, mmu-miR-150-5p, mmu-miR-155-5p

microRNA set: lupus nephritis
